Organism: Homo sapiens
Source: Enrichr library Azimuth 2023
Set type: marker genes of a cell type
Resource: https://azimuth.hubmapconsortium.org/

Genes (9):
ANKS1B, CTNND2, DACH1, DSCAM, GRIA4, NPAS3, NRG1, PTN, SLC1A3

Set: Fetal Development-L2-Cerebellum-Astrocytes
